# tRNA (m1A) methyltransferase complex

Organism: Gallus gallus
Source: Gene Ontology annotations
Aspect: cellular component
Evidence codes: IBA biological aspect of ancestor; IEA electronic annotation

A protein complex involved in the catalysis of the formation of the modified nucleotide 1-methyladenosine (m1A) in tRNA. In yeast, it is a heterotetramer of two subunits, Gcd10p and Gcd14p, while in bacteria and archaea it is a homotetramer.

Genes annotated directly (3):
- TRMT6 (tRNA methyltransferase 6): part of, IEA; IBA
- TRMT61A (tRNA methyltransferase 61A): part of, IEA; IBA
- TRMT61B (tRNA methyltransferase 61B): part of, IEA; IBA

Identifier: GO:0031515
Parent terms: is a tRNA methyltransferase complex
